Rett syndrome
Homo sapiens, Enrichr library Rare Diseases AutoRIF ARCHS4 Predictions

Set type: genes associated with a disease
Resource: https://amp.pharm.mssm.edu/geneshot/

Genes (200):
PAFAH1B1, ADAM11, ARHGEF4, NFASC, CLIP3, KCNT1, SPTAN1, DNAJC6, DYNLL2, MAP3K10, YWHAG, MTCL2, HCN2, CDK5R2, PRKAR1B, PLEKHB1, ADCY1, CTIF, PPFIA3, CAMKK2, PTPRS, SYT1, TMOD2, MTSS2, ANK2,
SLC1A2, NAPB, MAPK8IP1, TPPP, TEF, PNMA8B, LMTK3, DCTN1, KLC2, SYNGAP1, PDZD4, SV2B, KCNA2, AGAP2, SNAP25, BSN, CHD5, BRSK1, RAB3A, APBB1, ASPNAT, PRRC2B, YWHAH, ATN1, KNDC1,
CDC42BPB, CA11, GALNT17, SRCIN1, PHF24, ARHGAP35, NYAP1, DYNC1H1, CAMK2A, RUSC2, DNM1, NCS1, SNCB, SYN1, DLGAP1, GRIN1, MEGF8, APBA1, GABRD, KCNC1, IDS, STMN3, PRRT2, ADAM22, SYNGR1,
CALM3, ATP9A, PPFIA4, PKD1, KIF1A, LYNX1, SEPTIN5, CLSTN3, LGI3, UNC5A, SYN2, MGAT5B, PACSIN1, NPTXR, EPB41L1, SLC6A1, GDI1, TUBB4A, RAB6B, CAMK2B, STX1B, CASKIN1, NRXN2, MAP4, SYP,
MYO5A, ARNT2, KCNQ2, SNPH, NCDN, PIP5K1C, RIMS3, ATP2B3, ZBTB18, SLC17A7, VAMP2, OLFM1, KIF5A, RUNDC3A, CELF3, ATP2B2, KCNC3, PI4KA, LONRF2, AGAP1, CLASP2, FBXL16, JPH3, MAPK8IP2, SLC25A23,
SEPTIN3, ATP1A3, RAPGEF4, PHYHIP, SLC12A5, NDRG2, FAM168A, ABCA2, STXBP1, B3GAT1, VSNL1, KIF3C, KIF1B, NLGN2, HPCAL4, GABBR1, SV2A, MTURN, NDRG4, CEND1, MAPT, ARHGAP21, SLC6A17, FAM131B, CADM3,
ADGRB2, RP5-1187M17.10, DIRAS1, SCAMP5, APLP1, DLG4, KCNJ4, SYT11, CHN1, FAM163B, CPLX1, PPP2R2C, TNPO2, MCF2L, SULT4A1, PREPL, ARHGEF25, ATP6V0A1, RPH3A, PPP3R1, MAP1A, HECTD4, GNAO1, SPTBN4, GPRC5B,
CHRM1, UNC13A, CNTNAP1, CLIP2, DIRAS2, AK5, TMEM151B, THRA, KCNJ9, SLC22A17, CPLX2, PSD, TMEM59L, ADGRL1, SPTBN2, GAS7, MAPRE3, MAPK8IP3, NGEF, SNAP91, ACAP3, FAIM2, SLC8A2, DNAJB2, DOCK3
